# Cytosolic proline-agg transfer rnas (TRNA-C-PRO-AGG)

Organism: Drosophila melanogaster
Source: FlyBase gene groups

Members (7):
tRNA:Pro-AGG-1-3, tRNA:Pro-AGG-1-5, tRNA:Pro-AGG-1-6, tRNA:Pro-AGG-1-4, tRNA:Pro-AGG-1-1, tRNA:Pro-AGG-1-7, tRNA:Pro-AGG-1-2

Identifier: FBgg0000442
Parent terms: subgroup of Cytosolic proline transfer rnas (TRNA-C-PRO)
